adherens junction assembly
Mus musculus, Gene Ontology annotations

The aggregation, arrangement and bonding together of a set of components to form an adherens junction. An adherens junction is a cell-cell junction composed of the epithelial cadherin-catenin complex at which the cytoplasmic face of the plasma membrane is attached to actin filaments.

Identifier: GO:0034333
Synonyms: adherens junction formation
Parent terms: is a cell-cell junction assembly; is a adherens junction organization
Child terms with annotated genes: zonula adherens assembly (2)
Aspect: biological process
Evidence codes: IBA biological aspect of ancestor; IDA direct assay; IEA electronic annotation; IMP mutant phenotype; ISO sequence orthology; ISS sequence or structural similarity

Genes annotated directly (9):
- Clmp (CXADR-like membrane protein): acts upstream of or within, IMP PMID:26956488
- Ctnnb1 (catenin beta 1): involved in, ISS; IEA; ISO
- Dsg3 (desmoglein 3): involved in, ISO
- Fer (FER tyrosine kinase): involved in, IEA
- Hipk1 (homeodomain interacting protein kinase 1): involved in, IMP PMID:23565059
- Ramp2 (receptor (calcitonin) activity modifying protein 2): involved in, IMP PMID:18097473; ISO
- Tbcd (tubulin-specific chaperone d): involved in, ISS; IBA
- Vcl (vinculin): involved in, ISO
- Zfp703 (zinc finger protein 703): involved in, IDA PMID:21317240

Genes annotated directly: involved in, IEA; ISO (4):
Actb, Jam3, Pak2, Smad7

Further genes annotated to more specific terms (2):
- Abi2 (abl interactor 2)
- Dlg5 (discs large MAGUK scaffold protein 5)
